Relations of Homo sapiens CREB3 in curated interaction databases, through Pathway Commons

CREB3 interacts with AARSD1 (BioGRID) [PMID 33961781]; ABHD16A (IntAct/BioGRID) [PMID 21516116, 31515488]; ACKR2 (IntAct/BioGRID) [PMID 29892012]; ACSF2 (IntAct/BioGRID) [PMID 21516116, 31515488]; ACSL5 (IntAct/BioGRID) [PMID 21516116]; ADTRP (IntAct/BioGRID) [PMID 21516116, 31515488]; AGER (IntAct/BioGRID) [PMID 25910212]; AGPAT3 (IntAct/BioGRID) [PMID 21516116]; ALG3 (IntAct/BioGRID) [PMID 21516116, 25910212, 29547901, 31515488]; ALG8 (IntAct/BioGRID) [PMID 25910212]; AP3B1 (BioGRID) [PMID 26186194, 33961781]; APH1A (IntAct/BioGRID) [PMID 21516116]; APOA2 (IntAct/BioGRID) [PMID 21516116, 29892012, 31515488]; APOD (IntAct/BioGRID) [PMID 21516116, 25910212, 31515488]; APPBP2 (IntAct/BioGRID/HPRD) [PMID 16189514]; AQP1 (IntAct/BioGRID) [PMID 21516116, 25910212]; AQP2 (IntAct/BioGRID) [PMID 25910212]; AQP4 (IntAct/BioGRID) [PMID 25910212]; AQP5 (IntAct/BioGRID) [PMID 21516116, 31515488]; ARK2N (IntAct/BioGRID) [PMID 26186194, 28514442, 33961781]; ASPM (BioGRID) [PMID 33961781]; ATF3 (IntAct/BioGRID) [PMID 23661758]; ATF4 (IntAct/BioGRID) [PMID 23661758]; ATP5PF (IntAct) [PMID 31515488]; ATP6AP2 (IntAct/BioGRID) [PMID 21516116, 31515488].
CREB3 interacts with ATP6V0C (IntAct/BioGRID) [PMID 21516116, 31515488]; B2M (IntAct) [PMID 20064372]; BATF3 (BIND/IntAct) [PMID 12805554, 20102225]; BCAP29 (IntAct/BioGRID) [PMID 21516116]; BCAT2 (BioGRID) [PMID 21988832]; BCL2L1 (IntAct/BioGRID) [PMID 21516116, 31515488]; BDNF (IntAct) [PMID 31515488]; BIK (IntAct/BioGRID) [PMID 21516116, 31515488]; BLTP3A (IntAct/BioGRID) [PMID 26186194, 28514442, 33961781]; BNIP1 (IntAct/BioGRID) [PMID 26186194, 28514442, 33961781]; BNIP2 (IntAct/BioGRID/HPRD) [PMID 16189514]; BNIP3 (IntAct/BioGRID) [PMID 21516116]; BTN2A2 (IntAct/BioGRID) [PMID 21516116]; C1S (IntAct) [PMID 25910212]; C2 (IntAct/BioGRID) [PMID 25910212]; C3orf52 (IntAct/BioGRID) [PMID 21516116, 31515488]; CACFD1 (IntAct/BioGRID) [PMID 21516116, 31515488]; CASP5 (HPRD) [PMID 12853457]; CCR1 (IntAct/HPRD) [PMID 15001559]; CCR5 (IntAct) [PMID 15001559]; CD207 (IntAct/BioGRID) [PMID 25910212]; CD82 (IntAct/BioGRID) [PMID 21516116, 31515488]; CDS2 (IntAct/BioGRID) [PMID 21516116, 31515488]; CEBPG (BIND/IntAct/BioGRID) [PMID 12805554, 23661758]; CELA3A (IntAct/BioGRID) [PMID 21516116].
CREB3 interacts with CEP78 (BioGRID) [PMID 33961781]; CES1 (IntAct/BioGRID) [PMID 21516116]; CFHR5 (IntAct/BioGRID) [PMID 25910212]; CGRRF1 (IntAct/BioGRID) [PMID 21516116, 31515488]; CHMP7 (BioGRID) [PMID 21516116]; CLCN5 (IntAct) [PMID 25910212]; CLCN7 (IntAct/BioGRID) [PMID 21516116]; CLDN19 (IntAct/BioGRID) [PMID 25910212]; CLDND2 (BioGRID) [PMID 21516116]; CLEC1A (IntAct) [PMID 31515488]; CLP1 (BioGRID) [PMID 11384994]; CMTM5 (IntAct/BioGRID) [PMID 21516116]; CNPY3 (IntAct/BioGRID) [PMID 21516116]; COMT (IntAct) [PMID 31515488]; COPS5 (BioGRID) [PMID 23583719]; CREB3L1 (BIND/BioGRID) [PMID 12805554, 23661758]; CREB3L2 (IntAct/BioGRID) [PMID 26186194, 28514442, 33961781]; CREB3L3 (BIND/IntAct/BioGRID) [PMID 12805554, 20102225, 23661758]; CREB3L4 (BIND/IntAct/BioGRID) [PMID 12805554, 25241761, 33961781]; CREB5 (BIND) [PMID 12805554]; CREBRF (IntAct) [PMID 18391022]; CREBZF (IntAct) [PMID 15705566, 23661758]; CRISP2 (IntAct) [PMID 31515488]; CSGALNACT2 (IntAct) [PMID 31515488]; CT45A10 (IntAct) [PMID 21516116].
CREB3 interacts with CT45A5 (IntAct/BioGRID) [PMID 21516116]; CTSW (IntAct/BioGRID) [PMID 21516116]; CYB561 (IntAct/BioGRID) [PMID 21516116]; CYB5B (BioGRID) [PMID 21516116]; CYBC1 (IntAct/BioGRID) [PMID 21516116, 31515488]; CYBRD1 (BioGRID) [PMID 21516116]; CYP4F12 (IntAct) [PMID 31515488]; CYP4F2 (IntAct/BioGRID) [PMID 25910212]; DCSTAMP (IntAct) [PMID 20546900]; DDIT3 (BIND/IntAct/BioGRID) [PMID 12805554, 20102225, 23661758]; DECR1 (BioGRID) [PMID 26186194]; DNAJC30 (IntAct/BioGRID) [PMID 21516116, 31515488]; DOLK (IntAct/BioGRID) [PMID 21516116]; DRAM1 (IntAct/BioGRID) [PMID 21516116, 31515488]; EBP (IntAct/BioGRID) [PMID 25910212]; EMC6 (BioGRID) [PMID 21516116]; EMD (IntAct/BioGRID/HPRD) [PMID 16189514, 25910212]; EPS15L1 (IntAct) [PMID 31515488]; ERG28 (BioGRID) [PMID 21516116]; ERLEC1 (BioGRID) [PMID 33961781]; FA2H (IntAct/BioGRID) [PMID 21516116, 31515488]; FAM174A (IntAct) [PMID 31515488]; FAM3A (IntAct/BioGRID) [PMID 21516116, 31515488]; FAM3C (IntAct/BioGRID) [PMID 21516116, 31515488]; FAM8A1 (BioGRID) [PMID 33961781].
CREB3 interacts with FDFT1 (IntAct/BioGRID) [PMID 25910212]; FDPS (IntAct/BioGRID) [PMID 21516116, 31515488]; FIS1 (IntAct/BioGRID) [PMID 21516116, 31515488]; FMO1 (IntAct/BioGRID) [PMID 25910212]; FMO3 (IntAct/BioGRID) [PMID 25910212, 31515488]; FXYD3 (IntAct/BioGRID) [PMID 21516116, 31515488]; FXYD6 (IntAct/BioGRID) [PMID 21516116]; GJA1 (IntAct/BioGRID) [PMID 25910212, 31515488]; GJB2 (BioGRID) [PMID 21516116]; GLUL (BioGRID) [PMID 33961781]; GYPA (IntAct/BioGRID) [PMID 21516116, 25910212, 31515488]; HCFC1 (IntAct/BioGRID/HPRD) [PMID 9271389, 9389645, 9658067, 10629049, 10871379, 15705566 and 5 more]; HCFC2 (IntAct/BioGRID) [PMID 26186194, 28514442, 33961781]; HDAC3 (BioGRID) [PMID 20473547]; HMOX1 (IntAct/BioGRID) [PMID 21516116, 31515488]; HMOX2 (IntAct) [PMID 31515488]; HVCN1 (BioGRID) [PMID 21516116]; ICAM4 (IntAct/BioGRID) [PMID 21516116]; IGFBP5 (IntAct/BioGRID) [PMID 25910212, 31515488]; ITM2B (IntAct/BioGRID) [PMID 21516116, 31515488]; JUN (IntAct/BioGRID) [PMID 20195357]; KCNK1 (IntAct/BioGRID) [PMID 21516116, 31515488]; KCNN4 (BioGRID) [PMID 33961781]; KLHL30-AS1 (BioGRID) [PMID 21516116]; KRTCAP2 (IntAct/BioGRID) [PMID 21516116].
CREB3 interacts with LAPTM4A (IntAct) [PMID 31515488]; LAT (IntAct/BioGRID) [PMID 21516116, 31515488]; LHFPL5 (IntAct/BioGRID) [PMID 25910212, 31515488]; LILRB5 (IntAct/BioGRID) [PMID 21516116]; LMBR1L (IntAct/BioGRID) [PMID 21516116]; LMNA (BioGRID) [PMID 24623722]; LPCAT2 (IntAct/BioGRID) [PMID 21516116]; LTA (IntAct/BioGRID) [PMID 25910212, 31515488]; MAFK (BIND) [PMID 12805554]; MAL2 (BioGRID) [PMID 21516116]; MALL (IntAct/BioGRID/HPRD) [PMID 16189514]; MARCHF5 (IntAct/BioGRID) [PMID 21516116, 31515488]; MFSD11 (BioGRID) [PMID 21516116]; MFSD5 (IntAct/BioGRID) [PMID 21516116, 31515488]; MGST2 (IntAct/BioGRID) [PMID 25910212]; MOV10 (BioGRID) [PMID 22658674]; MRPL57 (BioGRID) [PMID 21516116]; MS4A1 (IntAct/BioGRID) [PMID 21516116, 31515488]; MYADM (BioGRID) [PMID 21516116]; MYO5A (IntAct/BioGRID) [PMID 26186194, 28514442, 33961781]; MYO5C (IntAct/BioGRID) [PMID 26186194, 28514442]; MYO9A (BioGRID) [PMID 33961781]; NAA10 (BioGRID) [PMID 21516116]; NAT8 (IntAct) [PMID 31515488]; NDUFB6 (IntAct/BioGRID) [PMID 21516116, 31515488].
CREB3 interacts with NEU1 (IntAct/BioGRID) [PMID 25910212]; NFE2L2 (IntAct/BioGRID) [PMID 23661758]; NFE2L3 (IntAct/BioGRID) [PMID 23661758]; NFIL3 (BIND/IntAct/HPRD) [PMID 12805554, 20102225]; NIPA1 (IntAct) [PMID 31515488]; NKG7 (IntAct/BioGRID) [PMID 21516116, 31515488]; NLRX1 (IntAct/BioGRID) [PMID 26186194, 28514442, 33961781]; NPHP3 (IntAct/BioGRID) [PMID 26186194, 28514442, 33961781]; NRG4 (IntAct/BioGRID) [PMID 21516116]; OGT (IntAct/BioGRID) [PMID 26186194, 28514442, 33961781]; ORMDL1 (IntAct/BioGRID) [PMID 21516116, 31515488]; OS9 (IntAct/BioGRID) [PMID 20546900]; P4HA2 (IntAct/BioGRID) [PMID 21516116, 31515488]; PDGFC (IntAct/BioGRID) [PMID 26186194, 28514442, 33961781]; PEX11G (IntAct) [PMID 31515488]; PGAP3 (IntAct) [PMID 31515488]; PLLP (IntAct/BioGRID) [PMID 21516116]; PLN (IntAct/BioGRID) [PMID 25910212]; PLP1 (IntAct/BioGRID) [PMID 25910212]; PLPP1 (IntAct/BioGRID) [PMID 21516116, 31515488]; PLTP (IntAct/BioGRID) [PMID 25910212]; PMP22 (IntAct/BioGRID) [PMID 25910212]; PNLIPRP1 (IntAct/BioGRID) [PMID 21516116]; PPL (HPRD) [PMID 12853457]; PSENEN (IntAct/BioGRID) [PMID 21516116].
CREB3 interacts with PTCH1 (IntAct/BioGRID) [PMID 25910212]; PTDSS1 (IntAct/BioGRID) [PMID 21516116, 31515488]; PTGES3L-AARSD1 (BioGRID) [PMID 33961781]; PTPN9 (IntAct/BioGRID) [PMID 21516116, 31515488]; RAB23 (IntAct/BioGRID) [PMID 21516116]; RABAC1 (IntAct/BioGRID) [PMID 21988832]; RHEB (IntAct/BioGRID) [PMID 21516116, 31515488]; RIMS3 (IntAct/BioGRID) [PMID 21516116]; RNF41 (IntAct/BioGRID) [PMID 26186194, 28514442, 33961781]; RPRM (IntAct/BioGRID) [PMID 21516116]; RPS3A (IntAct/BioGRID) [PMID 21516116]; RRAS2 (BioGRID) [PMID 21988832]; RUSF1 (IntAct/BioGRID) [PMID 21516116]; SACM1L (IntAct/BioGRID) [PMID 21516116]; SAR1B (BioGRID) [PMID 21516116]; SCAMP4 (BioGRID) [PMID 21516116]; SCAMP5 (IntAct/BioGRID) [PMID 21516116]; SCLY (IntAct/BioGRID) [PMID 21516116]; SCP2 (IntAct/BioGRID) [PMID 21516116, 31515488]; SEC22B (IntAct/BioGRID) [PMID 21516116]; SEC61G (IntAct/BioGRID) [PMID 21516116]; SELENOK (BioGRID) [PMID 21516116]; SERINC1 (IntAct/BioGRID) [PMID 21516116]; SERPING1 (IntAct) [PMID 25910212]; SFT2D2 (IntAct/BioGRID) [PMID 21516116, 31515488].
CREB3 interacts with SFTPC (IntAct/BioGRID) [PMID 25910212]; SFXN3 (IntAct/BioGRID) [PMID 21516116, 31515488]; SHMT2 (IntAct/BioGRID) [PMID 21516116, 22658674]; SLC19A3 (IntAct/BioGRID) [PMID 21516116]; SLC22A17 (IntAct) [PMID 31515488]; SLC29A1 (IntAct/BioGRID) [PMID 21516116, 31515488]; SLC29A2 (IntAct/BioGRID) [PMID 21516116]; SLC29A3 (IntAct/BioGRID) [PMID 25910212]; SLC2A1 (IntAct) [PMID 25910212]; SLC2A3 (IntAct/BioGRID) [PMID 21516116]; SLC2A4 (IntAct/BioGRID) [PMID 25910212]; SLC30A2 (IntAct/BioGRID) [PMID 21516116, 25910212]; SLC35C2 (IntAct/BioGRID) [PMID 21516116, 29892012]; SLC38A1 (BioGRID) [PMID 21516116]; SLC39A13 (BioGRID) [PMID 21516116]; SLC41A2 (BioGRID) [PMID 21516116]; SLC41A3 (IntAct/BioGRID) [PMID 21516116]; SLC49A3 (BioGRID) [PMID 21516116]; SLC50A1 (IntAct/BioGRID) [PMID 21516116]; SLC7A10 (IntAct) [PMID 31515488]; SLC7A9 (IntAct/BioGRID) [PMID 25910212]; SPOCK3 (IntAct/BioGRID) [PMID 21516116]; SQLE (BioGRID) [PMID 21988832]; ST6GAL2 (BioGRID) [PMID 21516116]; STARD3 (BioGRID) [PMID 21516116].
CREB3 interacts with STX6 (IntAct) [PMID 31515488]; STX7 (IntAct/BioGRID) [PMID 21516116, 31515488]; STX8 (IntAct/BioGRID/HPRD) [PMID 16189514, 21516116, 31515488]; SVOP (IntAct) [PMID 31515488]; SYNGR1 (IntAct/BioGRID) [PMID 21516116, 25910212, 31515488]; SYNPR (IntAct/BioGRID) [PMID 29892012, 31515488]; SYVN1 (BioGRID) [PMID 33961781]; TAF4 (IntAct/DIP) [PMID 17483474]; TAP1 (IntAct/BioGRID) [PMID 21516116]; TECR (IntAct/BioGRID) [PMID 21516116, 31515488]; TGM2 (HPRD) [PMID 12853457]; TIMM17B (IntAct/BioGRID) [PMID 21516116]; TIMM23B (BioGRID) [PMID 21516116]; TM4SF4 (IntAct/BioGRID) [PMID 21516116, 31515488]; TMED1 (BioGRID) [PMID 33961781]; TMEM100 (IntAct/BioGRID) [PMID 21516116]; TMEM109 (IntAct) [PMID 31515488]; TMEM115 (IntAct/BioGRID) [PMID 21516116, 31515488]; TMEM140 (IntAct/BioGRID) [PMID 21516116, 31515488]; TMEM14A (IntAct/BioGRID) [PMID 21516116]; TMEM14B (IntAct/BioGRID) [PMID 21516116]; TMEM14C (IntAct/BioGRID) [PMID 21516116]; TMEM187 (IntAct) [PMID 31515488]; TMEM19 (IntAct/BioGRID) [PMID 21516116]; TMEM203 (IntAct/BioGRID) [PMID 21516116, 31515488].
CREB3 interacts with TMEM222 (BioGRID) [PMID 21516116]; TMEM230 (IntAct/BioGRID) [PMID 21516116]; TMEM234 (IntAct/BioGRID) [PMID 21516116, 31515488]; TMEM243 (BioGRID) [PMID 21516116]; TMEM51 (IntAct/BioGRID) [PMID 21516116, 31515488]; TMEM54 (BioGRID) [PMID 21516116]; TMEM63A (IntAct) [PMID 31515488]; TOMM20 (HPRD) [PMID 16169070]; TOP3B (BioGRID) [PMID 35748872]; TRAM1 (IntAct/BioGRID) [PMID 21516116]; TRAM1L1 (BioGRID) [PMID 21516116]; TRIM26 (IntAct/BioGRID) [PMID 26186194, 28514442, 33961781]; TRMT2A (BioGRID) [PMID 33961781]; TSPAN2 (IntAct/BioGRID) [PMID 21516116, 31515488]; TSPAN4 (IntAct/BioGRID) [PMID 21516116, 31515488]; TSPAN5 (IntAct) [PMID 31515488]; TSPAN7 (IntAct/BioGRID) [PMID 21516116]; TTLL5 (BioGRID) [PMID 20546900]; UBE2J1 (IntAct/BioGRID) [PMID 21516116]; UNC50 (IntAct/BioGRID) [PMID 21516116, 31515488]; USE1 (IntAct/BioGRID) [PMID 21516116, 29892012, 31515488]; VANGL1 (IntAct) [PMID 25910212]; VHL (BioGRID) [PMID 33961781]; VIM (HPRD) [PMID 15383276]; VKORC1 (IntAct/BioGRID) [PMID 21516116, 31515488].
CREB3 interacts with VTI1B (IntAct/BioGRID) [PMID 21516116, 31515488]; YIPF2 (BioGRID) [PMID 21516116]; ZDHHC11 (BioGRID) [PMID 21516116]; ZDHHC21 (IntAct/BioGRID) [PMID 21516116]; ZDHHC9 (IntAct/BioGRID) [PMID 25910212].
CREB3 is in a complex with ATF4 (IntAct) [PMID 14681455, 23661758, 28186491, 28566324]; BATF3 (IntAct) [PMID 14681455, 20102225, 23661758, 28186491].